Organism: Homo sapiens
Source: Enrichr library PheWeb 2019
Set type: genes mapped to variants associated with a trait
Resource: http://pheweb.sph.umich.edu/

Genes (32):
AC026703.1, APOL3, ATP1B1, BBX, BLZF1, CCDC181, CENPW, DOK7, DPT, F5, FAM174A, FIRRM, GABBR2, HAPSTR1, HELT, LAIR2, LRFN5, MEI4, NME7, NTMT2, PLPP4, PRKG1, PRMT6, RP11-10A14.4, RPTOR,
SELE, SELP, SLBP, SLC19A2, SLC38A8, SPAG16, TSC2

Gene set: Hypercoagulable state
